GO term: basic amino acid transmembrane export from vacuole
Species: Arabidopsis thaliana
Database: Gene Ontology annotations
Description: The directed movement of basic amino acids out of the vacuole, across the vacuolar membrane.
Identifier: GO:0034488
Parent terms: is a amino acid transmembrane export from vacuole; is a vacuolar amino acid transmembrane transport; is a basic amino acid transmembrane transport
Aspect: biological process
Evidence codes: IBA biological aspect of ancestor

Genes annotated directly (1):
- AT4G20100 (PQ-loop repeat family protein / transmembrane family protein): involved in, IBA
